Phenotype: decreased mitotic cohesin unloading
Species: Schizosaccharomyces pombe
Database: PomBase single-locus phenotype annotations
Description: A cell phenotype observed in the vegetative growth phase of the life cycle in which cohesin unloading is decreased during the mitotic cell cycle. Cohesin unloading is the topological unlinking of a cohesin ring complex from chromatin, which negatively regulates sister chromatid cohesion.
Identifier: FYPO:0005557
Synonyms: decreased cohesin unloading during mitotic cell cycle; decreased cohesin unloading during vegetative growth; reduced cohesin unloading
Parent terms: is a abnormal cellular process during vegetative growth

Genes whose perturbation gives this phenotype (2):
- dcn1 (neddylation protein Dcn1): dcn1delta (deletion, microscopy) PMID:28455357
- psm3 (cohesin subunit Psm3): psm3-KQ (amino_acid_mutation, Not assayed or wild type, Enzyme assay data) PMID:26687354; psm3-3B (amino_acid_mutation, Not assayed or wild type, Enzyme assay data) PMID:26687354
